CTCF_MCF-7_hg19_6 (part 1 of 3)
Homo sapiens, Harmonizome dataset ENCODE Transcription Factor Binding Site Profiles

Set type: transcription factor binding site profile
Association: gene-transcription factor binding site profile associations by binding of transcription factor near transcription start site of gene in cell line
Measurement: transcription factor DNA-binding by ChIP-seq

Genes (7079):
HSPH1, ELFN1, VWA3B, WDR44, LIMK2, ZNRD2, NUDT4B, PARP16, MCM3AP-AS1, DDX5, CDC42EP4, TTLL1, PRKAR2B, TK1, CA2, ZNF559, PCDHAC1, HCN1, HSD17B6, CAV1, NR2F1, PAM16, TNNT3, TNFAIP2, BEST4,
C21orf58, EIF3C, FOXO1, CXCR4, PSMG3, SFTPA1, BNIP1, MACF1, DNAAF9, SLC9A5, PRIM2, DDX18, IRX5, SNORD101, MISO1, AQP7, EEF2K, TACR3, CLASP2, BTG2, HOXC10, PDCD11, ATL2, KCTD12, HCG4,
DNAJC11, CDC20B, BCO2, GYS1, CCDC87, CATSPERB, LTBP1, RBM3, MYO1D, OR2A14, ZNF746, SPRYD7, ATP2B4, SCPEP1, MYL6B, LOC148413, DUSP5, TCTN3, SNAR-A4, PPFIBP2, UBE3D, SLC38A8, TNIK, ATOH8, NOTCH2,
RPRML, MED30, ZNF554, VIT, RBM46, COL1A1, ZNF180, ACTB, NMB, KRTAP5-10, MCM10, IRX2-DT, PHOSPHO2, APOL2, RLIG1, RBM12B, FBXO31, LRP1, LOC728084, TSC22D4, LOC642852, ANKRD31, DHX36, GKAP1, CGB2,
IL1RAP, GUCY1A2, STRIP2, BPIFB4, SRCIN1, TP53, TUBGCP5, ANG, SGTA, ISM1, MYCBP2, FOXM1, FAM226B, LOC100507194, CERCAM, CDC26, H2AC13, CCZ1B, FAM78A, GLIPR1L2, AKR1B15, CAPN13, AHI1-DT, CFAP276, COPS5,
HRK, LINC00526, MAF, LGI3, MIR3661, PLEKHG1, RPL27, VPS13C, BMS1P1, GDF1, PTPN13, NYAP1, LYL1, H4C15, CCDC142, PCDHB10, GNA14, SPIN2B, RSKR, CD6, ELAPOR1, SLC35D3, SLC25A23, COMTD1, MUC1,
FAM199X, NPBWR1, THBD, IPO13, NXPE3, PYGB, SLC37A2, GCHFR, UBAC1, SLC13A2, C2CD4D, CPSF1, ARRDC3, BCL2L11, SNAR-A13, AIRIM, HCN3, RASGEF1B, ALG13, NUCB1, BRINP3, CRACR2A, KCNJ8, FIG4, IGF2,
CRY2, MIR4761, ITLN1, SAXO2, DSTYK, CCDC59, PSG10P, CREB3, TMEM114, MEGF10, ETV6, ZNF592, SCGB1D2, VWA2, SCN5A, PTGES2, ELOVL2, CIAO1, ACBD6, DFFB, ATOH7, GOT2, SLC31A2, GRAMD1C, DRAXIN,
TPX2, OTULINL, BTG1, H2BC14, NR1H3, MYSM1, LPA, CENPN, RBCK1, OSBPL7, ITGB8, SCARNA11, TRANK1, TNFRSF9, TOMM6, PGRMC2, AP1G2, SNORD124, FHOD3, SPG7, COG8, ZSCAN29, ANXA6, CDPF1, FRMD4B,
CHCHD2, FAM3C, MTIF3, MRPS28, CECR3, TM4SF18, ITGB1BP1, KIRREL1, PRPF6, TDRD12, HNRNPH3, CNTNAP2, DNAJB2, NXT1, DDB2, MIR1322, POLR3A, CDKL4, RNASE4, CCDC150, GLTP, ZFP64, CNTNAP1, DNMBP, TNR,
C3orf49, LOC727710, NAGA, TMEM106A, IL12B, SNORD32A, B3GNT8, H4C4, SNAI3, ABHD17C, GTF2I, SART3, SCAND1, CFAP61, KANK1, FOXQ1, TSR1, CAND1, SEPTIN4, ILDR2, KCNG3, COX15, NFYB, SHISA9, DLK2,
LRRC41, CBLC, OR1E2, MICAL2, LPIN1, EPO, ELN, BRD4, ITGB2, GASK1B, MIR143, ERICH6, PHTF2, PITPNA, KCNC3, SCAF4, NONO, LAP3, STMP1, HPX, PPP3R2, IWS1, CHPF, LENG9, PPP6R2,
SERHL2, BMI1, PMP22, MIR4649, OIP5, HS1BP3, KAAG1, SLC25A4, TMSB4X, LRIG1, MIR4323, FMNL2, UIMC1, MIR4652, ANKRD20A4P, D2HGDH, SNORD1C, MIR1538, POLI, LOC339568, SLC61A1, ITGA10, RABGGTA, TMEM50A, CFAP20,
LEO1, ANGPTL4, FAM217B, MYO9A, SLC27A2, PTPRU, FRAS1, C1QTNF12, RBM45, MERTK, ARHGEF16, SPATS2, LMO1, FASTKD5, PDE7A, CACNG7, NES, ZC3H12D, DCLK2, ACOT1, ACSL3, ZNF398, SHOX2, NECAB2, PPP4R2,
LONRF3, PDS5B, APAF1, SEC31A, SNORD15A, LOC729609, LAMA3, MIR126, CHCHD4, DCLRE1A, SNAR-A6, MIR567, FFAR1, POLR3H, AQP11, SNRPD2, DCAF15, AARD, VTRNA1-2, MTNAP1, SNORD63, ESYT1, MIR202, MIR4292, ZNF839,
AKR1C2, PIWIL3, KLHL3, KAZALD1, CLDN4, IER2, SCNN1G, GXYLT2, TMOD1, CATSPER2P1, POLR2G, GOLT1A, WDR53, HDAC9, SUV39H2, BAK1, SLC25A38, SBK2, ODAD4, RALB, ITPRID2, STIP1, CABCOCO1, PAPOLA, GUSBP2,
ZNF791, SLC46A3, RBM12B-AS1, LDAF1, MGAT4A, CYRIB, IRS1, LAMA5, PCBP3, CPZ, SEC22A, DPYSL5, CHST13, FUNDC2, SH2D5, AMOTL1, H2AZ1, PGPEP1, GPR149, SNRNP40, CCL27, PPP3CA-DT, POU6F1, TMEM184A, DUSP16,
NOMO3, GGTLC2, PCNX1, ZNRF3, XCL1, ZNF616, GAB2, RBM18, SSBP4, WDR31, CCRL2, IFT22, SNORA71E, TARS3, WHRN, MCCC2, TRPC4AP, EVPL, SEPTIN6, RHOG, NCOR1P1, PTPRJ, PARPBP, ARHGAP19-SLIT1, OSBPL6,
MGARP, SLC4A8, CD160, TNS1, IFNG, MTRES1, ZNF236, RPL38, PTGR3, SNX33, NSUN4, QPCTL, ASNSD1, GMPS, LOC653486, MPZL1, USP53, ADRM1, SLC22A8, PDGFB, TRPC3, CNKSR1, HPVC1, CSK, EMID1,
GPR157, EIF1AD, GBA1LP, HSP90AA1, BBOX1, PRDM6, UBR5, CD8A, PTMA, ODAD1, FDXACB1, IVNS1ABP, PRUNE1, EGR2, ARHGAP12, NDUFA13, SH3RF1, NAT10, SYBU, CRK, ZFAND5, MRGPRX4, ABCD1, TMEM106C, SACK1D,
ITGA6, P2RY8, MFN2, RBM26, CYS1, LY6D, C1orf174, GTF2H2B, RIF1, BBS5, LZTR1, DRC2, LRRN1, CCL8, ZZZ3, PER3, KRTCAP3, AARS2, PPRC1, WWC2, SCAMP1, UROC1, SNAR-B2, PRND, AANAT,
LRRTM3, ZRANB3, GON7, NPHP3, CCS, TAFA2, ST8SIA1, ADAM22, OXSR1, TTLL11, H4C16, MAP2K7, OR4D5, ATP6V0A1, ERP27, HAPLN3, MARCKSL1, PPP5C, RXFP3, CAMK2B, RASGEF1C, ARHGAP26, H6PD, GFOD1, ACOT13,
FSCB, SPDL1, ACBD4, SLC2A3, MRPL34, KLHL21, NXNL2, DCBLD1, BTD, FOXD1, AADAT, MORN3, NIPSNAP2, EHMT1, GREB1L, COG6, C4orf36, GOLGA7B, FAM223A, MGC16275, FAM50B, SLC12A2, HECTD2, PBLD, NADSYN1,
THRB, GPC6, CYC1, FBXO33, MIR145, HTR7P1, B3GALT6, SERTAD3, MLLT3, FUNDC1, FCGBP, ZBTB24, ZSCAN25, HPD, HES3, GDPD2, THOC1, KLHL27, LGALSL, YIF1A, TMEM59, PHF2P1, THAP5, LOC285847, BBIP1,
SLC66A1LP, MIR4754, NT5C3A, FRG1, C8orf34, NFATC1, DLEU1, ABHD12, C2orf72, MIR615, PHLDA1, AGPAT5, PGCKA1, NCKIPSD, MIR4443, FYTTD1, TOR2A, SPOCK1, ANTXRL, FAM32A, PRKAB2, LURAP1L, TPD52, ERC2, FOXK1,
STAB2, H1-10-AS1, MCF2L-AS1, MTFR1, MZT2A, CBX2, EPHA2, ADCK5, ACBD5, NKAIN2, TNNI2, CD38, PCDHB11, NCOA2, HS3ST3B1, MADCAM1, HDAC1, ARSK, SEPT5-GP1BB, ZNF442, AP4E1, KCTD6, RFX7, INSL6, ZPBP,
STXBP4, PIM2, TBCA, AKR7A2P1, LINC00466, BMF, DNAJC22, SLC25A22, NOAZFP, CDKN2A, NOC3L, CD274, ADAM17, ADAMTS8, MIR2861, PRSS38, COMMD7, WDR82, PANK3, MRPL30, PRDM16, LOC730668, CYTH4, PSMD3, HMGCR,
RTEL1, SHBG, UBE2Q2P1, TNFRSF10A, MARCHF11, MLLT10, PSG2, PRSS48, EVI5L, SLC38A10, BASP1, CTTNBP2NL, PTPRA, RGMA, MOV10, PTPN7, LIMD1, GLOD4, DEDD, EFNA5, GPHN, SRD5A3, RNF125, CYP1B1, COG3,
HADHA, MEX3B, TBCB, BLCAP, LDB1, PURA, RMC1, CHSY3, CDC7, LINC02210, ATP8B3, RBM22, CPEB3, COMMD10, SOD2, ACIN1, PROM2, NPY1R, PLXNA4, N4BP3, PCDHA13, SAXO4, CEBPA, DROSHA, TRPC7,
RNF214, EIF4E3, MARCHF3, PLK3, LOC388242, SLC25A5-AS1, KCNH1, FAM222A, MIR614, CDIPT, UTP23, PCDHA12, TMEM260, RSPH6A, SKIC3, PGLYRP2, HTRA4, LARP7, MRGPRG, SPAG9, ILF3, PNPLA4, ATP8B2, CSRNP1, ZBTB17,
ZNF559-ZNF177, MIR630, MYO1B, OPTN, CRIPT, MIR188, MRGBP, PRSS42P, EPHA6, MAGI3, PLPP5, KCNQ3, LIN7B, NEMF, COX14, SYCE3, BRWD3, RAB32, EDAR, CCDC88C, GPR88, TSSC4, CDCA7L, IDH3B, CCDC7,
SACK1B, CKLF-CMTM1, RPP25, GAL3ST4, LIN54, ESPN, WDR25, GAD1, LOC283335, LOC100507140, MED14, CTBP2, LGR6, STX16-NPEPL1, LPGAT1, SNX11, RAB4A, MIR3128, SFR1, KCNJ11, KLHL35, CCDC69, RPS26, C1orf115, ZBTB43,
SNRNP25, WDR74, CLTA, CT45A1, KRTAP10-4, CATIP, EPHX1, SNORD126, NAPB, ERI2, PRDX6, PDLIM1, GOLM1, OCRL, SPECC1L, ACTL10, MIR3663, LDHC, OR2A7, MND1, EPN2, ASL, CMTM8, PSMD11, RAB3IP,
SUDS3, MIR4291, FLVCR2, ZSCAN20, MID1IP1, UBOX5, DUSP7, NBR1, MIR601, SIDT1, ZNF700, IL6, PAK1, C5orf34, PF4, MYCBPAP, EDEM2, ENDOV, NOA1, PCDHAC2, ZNF211, ZBED3, TRIM37, LTBP4, TMEFF1,
BGN, ITLN2, ZNF843, DEFB121, DHPS, CAPN7, CST9, TEX55, IL12A, LOC256880, SLC30A4, RASSF5, ACP3, MIR4794, IFT27, MIR1224, ABHD4, AGBL5, MAPK8IP3, ZNF85, PAXIP1, LYPD1, SH2B1, XDH, UQCRH,
PAFAH2, EVPLL, CYTH3, TMEM175, IL1RAPL1, NIP7, FA2H, TRIM4, TMCO4, MIR191, ACKR3, GPRIN1, SLC39A14, SNAR-G2, MOB3B, SULT1A2, IRGM, POLR2J2, CASD1, UBE2G1, GNB1L, UHRF2, ANGPTL5, GALNT18, TSPAN6,
MALL, MUCL1, UPK2, SRGAP1, TYMSOS, DTX4, NPC1L1, PIP4P2, MIS18BP1, ANKRD53, PTTG1IP, GFUS, KLHDC8B, TPI1, PCDHB16, DMAC2L, ZNF511, GPR55, CNOT11, DRC12, TPBG, USP38, HMOX2, SERTAD1, PLK1,
LAMTOR5, LINC02913, UNC13D, MOAP1, BIRC2, TSLIG3A, VPS50, HTT-AS, OSBPL8, FKBP11, PRDM8, MIR3925, U2AF1L4, MMACHC, TXNDC9, USP13, BLOC1S5-TXNDC5, PSMD9, SLIRP-OT1, ZNF772, TEF, STXBP3, ZFP36L2, TMEM272, SRGAP3,
BAX, SYTL2, INPP4B, OMA1, MLF2, ADISSP, C1QA, BEX5, LRATD1, PRPF38A, SLC33A2, CEP162, SNRK, VN1R2, TYW1B, MIR3913-2, CHMP4C, LANCL1, ADAM15, SMAGP, STARD10, LENG1, TM4SF20, UFL1, ZHX1-C8orf76,
MPC1, HIC1, MAX, NPTXR, H2AC20, ACTL7B, ZCCHC8, TRIM46, MIR3158-2, TLCD4-RWDD3, SNAR-H, SRFBP1, KITLG, MAP1LC3C, DMAP1, RPP25L, KCTD18, CACNB3, LINC00593, KIF1B, CYREN, DEFB132, MC5R, EXPH5, TIA1,
TMCO6, CEBPD, SNORD60, PUS7L, SPR, SORL1, MAPK14, JKAMP, SLC67A1-AS, PLXDC1, DNM2, RP9, RARS1, GBA1, BIRC7, MTNR1A, SELENOM, TYMS, HIBCH, SNX1, XRCC6, GPR137C, SLC25A19, DUSP23, PEX2,
TJP2, ANGPT1, ZNF385D, SGMS2, IRS2, ACTL6A, SYMPK, MIR3684, COL6A4P1, PIP5K1C, OR4N5, ADK, ANXA4, SDHAF2, CUTC, HSCB, MRPL12, RBM39, ZNF266, HACD1, IL17D, DCC, LOC646762, RNF224, TESC,
CDK13, PPM1D, ASAP3, KDM3B, MTDH, VOPP1, KHK, RFFL, ASCL2, BCL2L1, TEKTIP1, POMT1, ENO1, TNFRSF14, SRP54, SFRP4, FOXF1, TLR2, TFAM, UGCG, PRSS36, BPNT1, FUCA2, PADI6, AHRR,
SLC22A23, ELMOD2, AVPR1B, TUBB2A, MELTF, SLC25A21, NPTN, FAM181B, SLC19A2, EIF4A3, ERBIN, GAS2L1, UBR2, NIPAL2, GNPDA2, MSL1, SNORD34, MC1R, FGD6, EFNA4, ZGRF1, CTSL, HYOU1, SLC35F1, GALT,
ZNF263, IL6ST, ARL4A, NDUFAF4, ATP8A2, CRCP, ATP5ME, SCN9A, UBXN1, ZNF302, HAPLN1, ADGRF3, SYT17, TMEM242, PPP6C, CD58, ZNF783, LCN10, LRRC42, SGPP1, RASGRP1, GSTA2, COL8A2, PGLYRP4, LMOD3,
MIR412, UTP3, SMPD3, ADGRB2, VPS37D, NSG2, PCDHGB7, RPS6KA2, TCF7L1, DSEL, POGLUT2, NFKBIL1, HSPA2, IER3, NUP43, B4GALT6, MIR3913-1, FAM171A1, VPS18, MAGEA8, PARL, MORN4, UNK, CFAP184, PABPC4,
PAQR4, RIPK4, SNRPF, CREBBP, ING2, GGA1, CLDN1, LOC285626, ZNF485, SUOX, TRRAP, IDE, UMODL1-AS1, SEMA6B, FRG1BP, LSM4, DOCK8, UBE2G2, MCOLN2, CAGE1, MIER3, F2RL1, MAGT1, RADIL, CYB561,
TMEM18, VNN1, ADSS1, ABCA15P, ZNRF1, MIR548K, PSG6, TMEM167B, GJB3, ERMP1, PCDHB17P, FAM215A, KIF20A, TAF3, H2BC8, MIR3155B, RPP40, SEZ6L2, TBC1D9B, HNRNPH1, BCAP29, VTA1, MAMLD1, STX11, LOC286437,
NKAP, TH, EPHB2, MARK2P9, SLC25A17, HEATR3, NRN1L, FCHO2, EPC1, SNORD139, GPAT4, OR8S1, ANXA5, ZC3H6, APP, SYNJ2, HEYL, TNS3, SIRT4, H2AJ, CEP85, MSH3, GTF2IRD2B, UCHL3, TUBGCP3,
LOC100499194, ACY3, USP4, ANKIB1, VPS35, EXTL3, CXCL3, MIR668, RPL36A-HNRNPH2, ANKRD9, LOC644838, CORO1C, C1orf35, TSEN2, RBPJL, GPR160, MIR1180, PODNL1, FAM216A, LOC100270804, CEP192, ANXA2R, SLX1A, PARD6G, THBS1,
PIK3CA, DNAJC9, LGALS3BP, NELFA, FOLR3, GDAP2, SNORA6, TOP1P1, MSX2, SLX1B, LMTK2, PRKCH, MIR3130-1, ADCY2, HDDC3, PLSCR3, CHSY1, PLD1, TBC1D24, CMKLR1, DRD1, C12orf57, LOC344967, NBN, RTL9,
SEMA3F, ATP5MJ, STAMBP, MID2, MIX23, FNBP1, MIOX, SLC66A3, LIN52, ATP5MK, ZNF488, MYO15B, ZNF443, PIEZO1, PTPRK, CHRM1, COX20, BCL6B, BTBD18, CNIH1, BIVM, DNAAF3, BACE1, IKBIP, NTRK2,
NPAT, CLDN23, ANKS6, ZBED6, MIR4769, VASP, CYP51A1, TNFRSF25, TM7SF3, SNORA13, XKR9, SFXN3, MIR26A1, CCDC144NL, CCDC30, DMTN, LGI4, BMP2, DRD3, CEP152, CFAP69, KIAA1328, DAPL1, ELL2, ISY1-RAB43,
LINC01465, MICAL1, CALR, NTSR1, COL26A1, G3BP1, ANP32E, MLKL, PPP3CA, TTC21B, SNAR-B1, MATN2, EPS8, ZBTB34, DMKN, THAP3, PTPRD, FST, CHCHD5, MARCKS, DPH2, SHROOM2, GRK5, MIR323B, CTPS1,
DUSP18, VDR, PCOLCE, TRIM65, ABT1, TMCC2, MBLAC2, TSPAN2, CBR4, SREK1IP1, ENTREP2, LOC100133286, FLJ42351, ZBTB4, MIR3614, PROB1, MIR4672, AURKAIP1, CEP120, SLC4A1AP, LINC00235, ZNF460, C3orf80, PLK2, HAUS7,
REX1BD, MIR382, ETFDH, TSPYL6, H3C7, MYOCD, CORIN, NT5C1A, OMP, OR4N2, RAB6A, VAV3, ADAMTS9, LRRC1, CCDC73, GUSBP1, KIF18B, CXXC1, ARF4, MELTF-AS1, BANF1, CHCHD10, MIR3610, RAG1, MIR504,
XXYLT1, NFAT5, MACROD2-AS1, RAB11FIP2, LANCL2, NTRK3, ENOPH1, UBE2F-SCLY, MTMR6, TRIM3, TRADD, MIR125B1, JAM2, ZNF687, GPR155, POMT2, PIK3AP1, KCND3, RPL10L, CPSF7, ACVR1C, C2CD2, MRPL39, RIPOR3, TBC1D14,
ACTRT3, CIT, CCDC71L, LENEP, NSG1, GJB2, GDPD1, IRF2BP2, RSPH4A, ZNF205, GGT3P, ZNF34, MIR100HG, ALMS1, NPY2R, MRPL58, IAH1, AZI2, NAA38, LOC100505478, ARPC5, LIG4, ORC1, ANO5, CDC34,
LINC00518, PCDHB14, EEA1, HNRNPF, ARG2, AGAP3, MRPS6, NTMT1, RPSA, ARMCX6, ENTREP1, RUNX1T1, MED12L, POLR2J4, C6orf89, RPS15, ZNHIT6, IFT46, LOC440028, CAPN5, TEKT4, PLEKHA7, PLEKHH3, AMDHD2, LINC03033,
TNFAIP8, MTHFS, PRIMPOL, SNX29P1, KAT5, DMTF1, APOBEC1, NPPC, LANCL3, SNX25, TRAPPC6A, B2M, GJB5, MVP, METTL16, HTR5A, VMA22, SDK2, IFNL3, OTUD3, NMNAT1, HTR3A, RELL2, RUBCN, DMAC2,
ANKAR, TMEM145, PCDHGA9, SLC22A25, C11orf52, LOC100131655, PPARG, MIR760, MFF, VCP, CEACAM3, SEC24B-AS1, BICDL1, H2AZ2, COL23A1, ERC1, MB21D2, DHX29, LRRC15, PCDHA5, MIR937, RUSC1-AS1, VSTM2L, APBA2, NHERF2,
TMEM80, DGKD, CHRND, QRFP, FFAR3, GAA, WDR97, TULP2, ZCCHC4, NUDT19, ATP9A, AJAP1, ZNF70, SLITRK5, SWAP70, ADAMTS12, SOX13, NUDCD3, HOXC5, POLR1G, FLOT2, SPART-AS1, NKRF, ABHD3, CRYBA1,
HOMER3, C18orf54, PKNOX2, FER, MAP3K4, ZDHHC8, RMND5B, KLHL9, CDK3, LAMC2, STK32C, GPR68, RNF122, EFNB2, TAGLN, LYPD5, SLC16A2, USP47, CST9L, ADRA1B, POMK, MUS81, PINK1, OR7E91P, RAB3A,
LOC440600, EIF3G, DGKE, PYGO1, CKLF, DENND1B, MRPL11, TEKT2, MCTP1, DDTL, RNF215, WFDC2, CGN, TMEM179B, AMIGO2, RND2, ATG16L1, FKBP3, PYCR3, UBE2E3, ZNF768, GLI1, RBM8A, SLC4A9, DHRS7,
ZFAND4, LOC728554, SYAP1, MS4A8, VCAN, P4HTM, RBPJ, CPT1C, ART1, MIR1237, MIR3911, UQCRQ, EPHA4, TMOD4, SNORD83A, ZNF821, DNAH7, ZNF564, LOC100505549, RAB18, WRAP73, AFDN, LACTB2, MIR3189, KISS1,
MIR4531, SLC28A1, RAB11A, CMTM2, DCTN6, SSBP3, TRIM13, CLEC12B, HNRNPKP3, C7orf25, GH2, ATP1A2, SSTR5, H4C2, TRAM1L1, PMVK, GTPBP10, SMIM19, NMT2, RPRM, AMDHD1, MTERF2, MIR4666A, SLC16A1, ZYX,
CCDC110, PRMT2, YPEL2, STK38L, PCDH1, ZC3H10, COG1, CDH24, BPTF, GGNBP1, GFM1, ESR1, PLEKHG2, DPAGT1, CREB1, KLF16, SRSF3, RALGAPA2, PPP1R12C, SLX1A-SULT1A3, SFI1, RAB27A, UNC5CL, KCNS3, LINC00460,
VPS41, ACY1, STRA8, MT1F, TPM4, MRPS18C, GTPBP4, CASP6, LOC100128076, CDH15, SLX1B-SULT1A4, SLC2A4, FRMD5, NCMAP, MINAR1, MORF4L1, ADSS2, DDX23, IL1RAPL2, CPNE3, CXCR5, RPS6KA5, TNFRSF13C, SLC36A1, GDF11,
PIAS4, ZNF594, HMGCLL1, PDCD4, INPP5D, GNRHR2, SH2D6, CMPK2, NUDT18, ADAMTS9-AS2, GUCY2EP, ALDH9A1, PCDHGA7, GRN, PALM2AKAP2, CSHL1, CRIM1, CD1B, ARK2N, SELENON, DHRS4L1, ANKRD36, GPHA2, EIF4ENIF1, SRPX,
KRTAP10-7, CSMD3, ADGRG6, CGB7, SLC30A5, KDELR1, CD81, RIMS3, COX11, NSMCE4A, FAM53B, KLHL22, TBC1D2, PGAM1, TMEM41B, YTHDF1, PRDM1, SORD, SGSM2, SNORD95, IL1R2, ZC3H7B, GPR142, COL16A1, BLID,
B4GALT7, CFAP210, CHD9, POM121L2, RHNO1, ZDHHC13, ZNF585A, ARID4B, ELP1, LINC00207, EEF1A2, ASB12, LMBR1, ATOSB, PSG11, TDP2, SOCS1, TDRKH, CASP9, PDE9A, MIR24-1, CILP, MYC, NKX2-5, SHB,
MEIOC, HINT1, LOC100630918, IGBP1, LOC643542, DTL, DENND4B, TSPOAP1, HNRNPU, MIR4785, ELOVL4, MIR20A, RWDD1, TFE3, ZNF613, RPL39L, MTFR1L, RGS4, TEX261, PPME1, CALB2, HERC6, PCSK7, LOC100132352, RELCH,
MIPEP, ANTKMT, IFIH1, DMRTA1, PIRT, CENPS, MRPS12, TBR1, DAZAP1, DVL1, RNF152, FABP5, SPDYA, UCK1, MCUR1, RPL26L1, ANGEL1, PXK, ZNF221, TMTC4, CASP7, LATS2, HIF1A, TAF15, KCNMB4,
CDK2AP1, MIR4677, CYP27B1, RNF7, STAT6, SH3GL3, ADSL, OR2L13, H3P6, DDX6, RNF220, PCDHA10, DCAF6, PSG5, POC1B-GALNT4, ANKRD11, CNTROB, METTL26, LMNB1, ABCC10, IQCE, HTR7, ORAI3, SEC14L5, STK10,
CRYBG1, MPPED2, DLX2, TNNT2, PDIA3, TBKBP1, SNORD115-48, CHD4, IRX3, ADRB2, FBXL14, LOC643923, ZDHHC8BP, TFEB, ZNF860, MIR2277, C1GALT1C1, DEPDC1B, FZD4, LARP6, CFAP410, KIF26B, GNA12, P2RX4, ZDHHC12,
WDR88, TPGS2, MIR4658, SAYSD1, ALG10, CDX1, SEC61A2, ATP2A3, CCDC24, PCDHGA2, LOC100506688, ANKRD6, MYCNOS, PEX7, ATP6V1A, COL21A1, MIR4709, FOXA2, ARHGAP17, ZNF675, FGF19, LOX, SBDSP1, FAT4, MIR9-1,
ECHDC2, ST6GALNAC5, CDKN2B-AS1, IFT20, ZEB1, KCTD15, PRDM4, NME9, MIR4797, SCARNA2, DKK2, CREBZF, SAMD10, UBE2O, VSX1, ZNF268, CCDC39, SNORD36A, KCNF1, FBXO41, AP3M1, NETO2, WNT10B, QRICH1, POLD2,
ATP5MG, H3C3, TRMT112, DAD1, TAF12, SH2D3A, SNAR-A14, CTSO, FBXO7, LHFPL2, THSD1P1, RAI2, DENND2B, ARF5, FBXL19-AS1, BPGM, PIGP, OXTR, CHST15, LOC439994, EPHX4, NECAP2, NRP1, EFNB1, APRT,
MYNN, COCH, ORC4, E4F1, GNAS, NCOA5, SCGB1C1, H2BC9, RAD21L1, SPINK2, CDC42EP1, AGA, PDZD7, IFI6, LINC00475, ATP6AP1, TACR1, DBF4, MRPL46, ODAD3, IL6R, IFITM1, CA11, ARL6, MIR4262,
DESI2, POU2AF3, RND3, SCNN1A, CHLSN, HSPA4L, ZNF786, SNORD119, RNF141, CCDC85A, MSL3, GPSM2, ALDH1A2, ZNF436-AS1, TXNDC16, BICRAL, ATXN7L1, OR1E1, CBLN2, SNORA61, PITPNM1, NECTIN2, BICD2, PSMB7, CRYBB2P1,
ATP5F1D, MIR3651, ECI1, IRAK4, ARTN, NPR2, MIR4322, TUBGCP2, DNAJC16, DHX35, UBAC2-AS1, TAF1B, CCDC43, P3H1, NME1-NME2, MYRF, PRMT6, HOXA10, MIR4712, SHROOM1, CACNA1H, PLEKHG4, MOCOS, LINC00242, OR4M1,
PPP4C, MIR375, OPN3, EPOR, LOC93622, DNMT3A, RCAN2, MIR3615, UQCRB, TMEM43, FLRT2, HYPK, KMT2D, SLC2A11, YTHDC2, MDM2, FSD1L, EXOSC3, CRACDL, SIX1, MIR449C, TIMM8B, ACVR1, DIP2B, SLC29A3,
FAABTP, MIR548Q, BLOC1S2, FHOD1, RUNDC3A, SLC23A3, XIRP1, TAS1R2, ANKRD20A3P, RERE, MAP4K5, DCAF17, SPAG17, PLCL1, SALL4, PPA2, LINC03103, SMURF1, RAB8B, MTHFD1L, TTC7B, ABHD8, EGLN2, CHST7, TRAPPC2L,
CD276, LCA5L, FBXL8, H2BC13, STK26, NUDT15, AQR, KIAA1217, KCNK5, ARMC12, MCAM, COPS8, LEPROT, SLC37A4, SLC7A6, ARL5C, STN1, PIK3R2, H2AC14, RDH5, ZNF274, LINGO1, GINM1, ADAMTS17, KCNK15,
KRTAP7-1, USP27X, RRP12, LETM2, TMEM51, DAAM2, CA1, UBQLN1, GRIN2A, DIAPH1, MIR526A1, CHD1L, LUC7L2, LOC100288069, ZCCHC17, C1R, FADS3, RTTN, ALS2CL, PDE7B, BBS10, SPTB, MMP10, TMEM158, EOGT,
TOMM7, KL, SLC28A2, CRB2, GPR156, SDC2, TPH2, MINDY2, ZNF638, FAM89B, SLC22A11, LPXN, SH3BGR, GJA1, IRF2BPL, DYNLT2, SNX13, RPL32P3, LOC100130950, H3C8, CKB, LOC100505658, ZNF112, TFG, CES3,
SLIT3, CEMIP, RBBP5, ELF4, MGAT2, LRP4, PKN1, LRP10, YBX2, NABP2, NPC2, ZNF763, SCO2, ABCC4, DPY19L2P3, CCL1, KLC1, UGP2, F11R, METTL5, SOHLH1, LSMEM1, NEURL3, ATXN7L3B, PDSS2,
PRKAG1, ZNHIT2, TEX35, PALM3, GNPTAB, DIPK2A, MED13L, CIB3, UBQLN2, ABCA1, EPB42, STK38, STUB1, DEGS1, MIR33B, WDR19, UBE2H, BCL11B, BAG2, VEZF1, ATP6V1D, GARIN6, TP53BP2, MIER1, PCDHA8,
C5AR1, FGFR1, ARPC3, GFI1, DDAH1, SELL, TCAF1, ARHGEF40, PWWP2A, RAB39B, CTNNA1, EGR1, NCBP2, NCAM2, METTL2A, ZMYM2, RALGAPA1, DECR2, TCF12, TGFB3, RAB2B, DRC8, LIMS3-LOC440895, HIBADH, TAFAZZIN,
HCG25, NDUFB6, WDR73, TBX10, POP7, IGSF6, YARS2, MGRN1, CHAF1A, BCL2L14, ALPL, DEFB123, ZNF280A, MYLIP, EXOSC6, PRNT, SLC52A3, BBS12, SERF2, CGB1, SLC16A14, GSAP, SEMA3C, CERKL, NSA2,
CDK17, INHBE, CLSTN2, DHFR, PILRA, CETN4P, KCNJ6, ACHE, SMARCD1, DGKA, CSNK2A2, ACBD7, TRIM14, ZBED5, CCT3, NUDT8, TMEM200B, SAT1, NXPH3, RPL24, CDC42BPG, KRTAP10-1, TSFM, TEX264, SYS1,
ALKBH8, SAV1, ENKD1, GDF5, TOPORS, BATF3, MESD, FIBP, ZNF555, CLEC1B, SAR1B, SOX3, SLC25A48, ELF3, TIMM44, FXYD3, MED20, LIG3, TMEM115, TMC7, ANAPC5, SCGB2B3P, DHX9, MIR330, INSR,
RAD51D, OXR1, MIR3197, RBM4B, RPN2, H2AC25, CSTB, CDH1, THAP9, MIR1908, AP3S1, DUSP10, C12orf56, CELF5, GGA3, SLC47A2, WFDC12, ABI1, KCNJ18, ZNF593, MIR449A, MIR4520-1, TRAM2, GGT6, UBQLN4,
VPS33A, RSU1, C6orf141, DENND2C, HADHB, FAM174B, LOC554223, RUFY4, BICDL3P, THAP8, APOO, MRPS27, XCL2, TSNAXIP1, DDX27, EAF1, WNT11, TAB2, LMOD1, LSM11, AHI1, DHRS4, TTC9B, PABPC1, SPSB4,
CDC37, HOXB5, ITGAE, ING1, SPICE1, TPTE2P1, BASP1-AS1, ANKRD20A2P, PRR15, C2CD4A, HECTD1, GSTO1, USP3, SP8, SOX18, MIR4436A, PIK3IP1, BANP, CCL20, FJX1, SVIP, MIR148B, MIR17, ATF7IP, SRXN1
